# Distal arthrogryposis

Organism: Homo sapiens
Source: Enrichr library Jensen DISEASES
Set type: genes associated with a disease
Resource: http://diseases.jensenlab.org/

Genes (45):
- CPNE8 (copine 8)
- TUBA8 (tubulin alpha 8)
- MYH6 (myosin heavy chain 6)
- SCARF2 (scavenger receptor class F member 2)
- PIEZO2 (piezo type mechanosensitive ion channel component 2)
- IGHMBP2 (immunoglobulin mu DNA binding protein 2)
- TNNT3 (troponin T3, fast skeletal type)
- TRIP4 (thyroid hormone receptor interactor 4)
- MYBPC1 (myosin binding protein C1)
- FERRY3 (FERRY endosomal RAB5 effector complex subunit 3)
- VIPAS39 (VPS33B interacting protein, apical-basolateral polarity regulator, spe-39 homolog)
- TPM2 (tropomyosin 2)
- NALCN (sodium leak channel, non-selective)
- MYH8 (myosin heavy chain 8)
- RAPSN (receptor associated protein of the synapse)
- MYBPC3 (myosin binding protein C3)
- TMEM106C (transmembrane protein 106C)
- CDHR5 (cadherin related family member 5)
- CSRP1 (cysteine and glycine rich protein 1)
- MYH3 (myosin heavy chain 3)
- TNNI2 (troponin I2, fast skeletal type)
- ASCC1 (activating signal cointegrator 1 complex subunit 1)
- ADGRG6 (adhesion G protein-coupled receptor G6)
- CNTNAP1 (contactin associated protein 1)
- MYH2 (myosin heavy chain 2)
- TNNC2 (troponin C2, fast skeletal type)
- ECEL1 (endothelin converting enzyme like 1)
- GFM2 (GTP dependent ribosome recycling factor mitochondrial GFM2)
- NEB (nebulin)
- MPRIP (myosin phosphatase Rho interacting protein)
- ITFG2 (integrin alpha FG-GAP repeat containing 2)
- ZNF346 (zinc finger protein 346)
- CFL2 (cofilin 2)
- FBN2 (fibrillin 2)
- PFDN4 (prefoldin subunit 4)
- DOK7 (docking protein 7)
- ZC4H2 (zinc finger C4H2-type containing)
- TPM3 (tropomyosin 3)
- MYBPC2 (myosin binding protein C2)
- CHRNG (cholinergic receptor nicotinic gamma subunit)
- ZBTB42 (zinc finger and BTB domain containing 42)
- BICD2 (BICD cargo adaptor 2)
- OR1J2 (olfactory receptor family 1 subfamily J member 2)
- VPS33B (VPS33B late endosome and lysosome associated)
- MYL4 (myosin light chain 4)
